Organism: Homo sapiens
Source: Harmonizome dataset Pathway Commons Protein-Protein Interactions
Set type: interacting protein
Association: protein-protein associations from low-throughput or high-throughput protein-protein interaction data
Measurement: association by data aggregation

Genes (114):
PRPF31, YWHAG, UBE2O, IPO7, SERPINB5, IGLC1, LGALS7B, ZYX, FABP5, KRT4, ADSL, KRT85, STK4, NUP50, MYH9, S100A8, CAND1, PKP1, AHCYL2, MYH4, DCAF1, COPG1, LRRC15, IGHM, LSM2,
ERCC4, PRKCI, SLX4IP, MYH2, PRKN, KRT31, CDSN, MEPCE, MYO1C, SQSTM1, PRPF3, SPRR2E, ERCC1, EZH2, CKB, RASSF2, USP4, CALML5, NAA38, TUT1, VSIG8, ATG7, KRT34, MAPK4, SELENBP1,
AHCYL1, STK3, PGAM2, FLG, SLX4, NCAPD3, MSH2, BHLHE40, USP1, DSC1, DNAJB6, TAGLN2, PGAM5, TGM3, F7, RANBP9, RAD21, PPP2R3A, UBR5, PRPF4, ALB, TIMM44, LSM4, TERF2IP, SERPINB4,
KPNA1, PPIH, NUP153, LYZ, DSG1, HECW2, RANGAP1, ALDOA, PSMD11, WDR48, KRT33B, USP15, IGKV1-5, PHLPP1, KRT81, FABP4, MYH11, SLC25A13, TF, RNF40, KPNA3, KPNA4, MYO10, IGHA1, LSM6,
IQCN, GRK1, JUP, SERPINA1, HSPB1, CSTF1, ASPRV1, KRT17, HP, MAGED1, KEAP1, ALDH16A1, MKLN1, YWHAH

Set: CALML3
calmodulin-like 3.  (NCBI Entrez Gene Database, 810)
Link: http://www.ncbi.nlm.nih.gov/gene/810
